Organism: Mus musculus
Source: miEAA, miRTarBase mature

microRNAs (2):
- mmu-miR-124-3p
- mmu-miR-30e-5p

microRNA set: Lig3
